HMGA2 (high mobility group AT-hook 2)
Homo sapiens, TFLink, small- and large-scale evidence

Targets (9):
CDH1, POU1F1, SNAI1, FZR1, IGF2BP2, IFNB1, COL11A2, DNAJC13, TBC1D22A
